Organism: Caenorhabditis elegans
Source: Gene Ontology annotations
Aspect: biological process
Evidence codes: IEA electronic annotation

Genes annotated directly (2):
- hlh-14 (Helix-loop-helix protein 14): involved in, IEA
- hlh-3 (Helix-loop-helix protein 3): involved in, IEA

Further genes annotated to more specific terms (153):
pept-1, unc-51, pde-2, mboa-6, grk-2, dlk-1, tin-9.2, bir-1, aex-5, mak-2, ttx-3, mkk-4, daf-4, lin-59, gcy-12, nst-1, dma-1, dpy-30, lrp-1, bli-4, rsp-2, unc-104, lon-2, mca-3, unc-76,
sma-3, mcd-1, tax-2, tsp-21, wdr-23, tax-4, dss-1, hse-5, spd-1, hpl-2, nac-2, mek-1, let-653, eat-2, unc-5, vhp-1, lect-2, fsn-1, lon-3, phb-2, rsp-1, lon-1, dpy-1, let-756, ppm-2,
ets-4, rbd-1, mnr-1, sma-9, cng-3, egl-21, unc-40, swan-1, daf-16, unc-44, mlk-1, mdt-15, sop-2, raga-1, grdn-1, unc-10, hpl-1, pdk-1, clk-1, lmtr-2, spc-1, daf-22, daf-2, adt-2, kin-20,
swsn-1, daf-28, rig-6, rpm-1, dhs-28, sax-1, kin-29, kpc-1, mel-26, pha-2, cnnm-3, lin-35, dpy-18, unc-53, lin-7, gld-3, odr-1, let-607, akt-2, akt-1, sad-1, daf-11, cebp-1, ncr-1, slt-1,
sma-5, sma-6, rad-8, nsun-1, unc-64, bec-1, umps-1, efa-6, clec-38, dbl-1, glo-4, cnnm-1, sma-4, mig-32, egl-3, unc-26, sor-3, drag-1, sbp-1, zag-1, trr-1, ins-4, crml-1, apy-1, sma-2,
arr-1, ins-6, lap-1, sma-1, phb-1, ima-3, tin-10, wts-1, dpy-2, tfg-1, dpy-11, tin-9.1, eif-2beta, sma-10, png-1, sam-4, der-2, hst-2, age-1, eat-3, unc-69, obr-3, unc-119, gro-1, egl-4,
nhx-2, ceh-17, pmk-3

GO term: regulation of growth
Any process that modulates the frequency, rate or extent of the growth of all or part of an organism so that it occurs at its proper speed, either globally or in a specific part of the organism's development.
Identifier: GO:0040008
Parent terms: is a regulation of biological process
Regulates: regulates growth
Child terms with annotated genes: regulation of cell growth (54); regulation of growth rate (26); negative regulation of growth (22); positive regulation of growth (86); regulation of developmental growth (134)
